Organism: Mus musculus
Source: miEAA, miRWalk GO mature

microRNAs (5):
- mmu-miR-124-3p
- mmu-miR-136-5p
- mmu-miR-181a-5p
- mmu-miR-24-3p
- mmu-miR-301b-3p

microRNA set: GO0080008 cul4 ring ubiquitin ligase complex
